# Cebpa (CCAAT/enhancer binding protein alpha) (part 8 of 9)

Organism: Mus musculus
Source: UniBind robust binding sites
Method: ChIP-seq peaks with a well-placed motif match, within 1000 bases of a transcription start site; from most of the collection's experiments

Genes with a site, most supported first, continued:
Hif3a, Gm9521, Mill2, Rtn2, ENSMUSG00000097266, Apoc1, Gm16175, Zfp235, Zfp108, Smg9, Rabac1, Dmac2, Mir1191, Itpkc, Sertad3, Prx, ENSMUSG00000087371, Pld3, 2310022A10Rik, Zfp607b, Zfp780b, Zfp850, Cox7a1, ENSMUSG00000093571, Scn1b,
Gpi1, Gm45094, Ankrd27, Rgs9bp, Plekhf1, Gm33989, Zfp976, Gm44540, Cldnd2, Ceacam18, Ctu1, Klk1b1, Gm26247, Tsks, Pih1d1, Aldh16a1, ENSMUSG00000084519, Gm45564, Spaca4, Cyth2, Gm45444, Abcc6, Myod1, Ptpn5, Gm45001,
Gm45235, Ccdc179, Gm15888, Gm26097, ENSMUSG00000108846, ENSMUSG00000109329, ENSMUSG00000108821, A730056A06Rik, ENSMUSG00000108603, ENSMUSG00000108506, Ap3s2, ENSMUSG00000097699, Vps33b, Gm15880, Rps17, Ap3b2, ENSMUSG00000030636, Gm44530, Gm44827, Ctxnd1, Rab38, Gm45177, ENSMUSG00000065875, Gm44978, Gm45012,
Gdpd5, Snord15b, Rps3, Snord15a, ENSMUSG00000108985, Kcne3, Gm34821, Plekhb1, Mir139, Lamtor1, Tomt, Gm45399, Trim68, Or52d13, Or51l4, Or51i1, Ubqln5, Or52h1, Trim34a, Trim5, Or52u1, Or52p1, Usp17la, Or56a5, Ascl3,
Nrip3, Dennd5a, Irag1, Gm15500, Nucb2, Tmc5, Gm45792, Cog7, Gm44987, Cacng3, Gm26974, Gm17137, Gm45141, Atp2a1, Gdpd3, Fimp1, Taok2, Pagr1a, Pagr1b, Kif22, Qprt, Zfp771, Zfp689, B130055M24Rik, Srcap,
Rusf1, ENSMUSG00000108626, Gm44674, Gm22019, Hras, Pnpla2, Polr2l, Prr33, Gm33148, Kcnq1, Gm44999, Cttn, Gm44930, Stxbp2, ENSMUSG00000092092, Gm30954, ENSMUSG00000109432, Gm44784, Mir1968, ENSMUSG00000110278, 1700029H14Rik, Upf3a, Gm16350, Gm45770, Defb40,
Defb34, Slc25a15, Plat, Gm15816, Fgfr1, ENSMUSG00000109961, ENSMUSG00000109674, Gm45817, Leprotl1, Gm35520, Gm45660, Gm5345, ENSMUSG00000110155, Gm45753, Gm45458, ENSMUSG00000088629, ENSMUSG00000110374, Gm45481, Gm45772, Vegfc, Sap30, ENSMUSG00000110289, Gm23329, ENSMUSG00000064905, Csgalnact1,
Armc6, Sugp2, ENSMUSG00000109523, Use1, Jak3, B3gnt3, ENSMUSG00000110685, Zfp961, Arhgap10, ENSMUSG00000097882, Ednra, 1700092C02Rik, Otud4, ENSMUSG00000109587, Gm45538, ENSMUSG00000110580, Gm45778, Palm3, Rln3, Rtbdn, Cks1brt, Itfg1, Phkb, ENSMUSG00000098439, Siah1a,
Gm27168, Gm27016, Gm45464, Gm45427, Kifc3, Cfap263, Ndrg4, ENSMUSG00000110630, Cbfb, Cenpt, Gm10629, Cdh1, ENSMUSG00000102271, Nqo1, Gcsh, A130014A01Rik, Cox4i1, Gm17786, Gm45833, Gm45353, Cbfa2t3, ENSMUSG00000065915, ENSMUSG00000064450, Zfp276, Gm38092,
Gm15775, Agt, Disc1, Nrp1, Mir1903, 4930433N12Rik, Gm31138, ENSMUSG00000111508, Gm7769, Gm24067, Mir1900, Gm47079, Mir1946b, ENSMUSG00000110759, Gm48652, Gm5120, Gm48901, Fli1, Kirrel3, Gm38217, ENSMUSG00000110774, Rpusd4, Sir2l1, Fez1, Nrgn,
Or8g36, Or10n1, Gm48736, Gm48740, Gm48784, ENSMUSG00000110981, Trim29, Mcam, ENSMUSG00000097617, Upk2, Gm24646, Gm47544, Bud13, Gm47198, Zbtb16, Cldn25, Cryab, Hspb2, Mir34c, Pou2af1, ENSMUSG00000087801, Gm47886, Etfa, ENSMUSG00000111380, Ubl7,
Gm47271, ENSMUSG00000088090, ENSMUSG00000095956, Pias1, Rpl4, Zwilch, Clpx, Csnk1g1, Rab8b, Gm10646, Adam10, ENSMUSG00000098959, ENSMUSG00000102971, Pygo1, ENSMUSG00000098589, Gnb5, Mlip, Gclc, ENSMUSG00000111423, Mto1, Gm17324, Gm28620, Lca5, Gm37307, Sh3bgrl2,
Gm48831, Mrap2, Cep162, Nt5e, 9330159M07Rik, Gm26611, Gm47409, Adamts7, Gm29139, Gm16262, Pxylp1, Gm47147, Gm22720, Gm47575, Alas1, Gm33564, Hyal3, Camkv, Cdhr4, Gm20662, Nme6, ENSMUSG00000070282, Smarcc1, Prss44, Arpp21,
Crtap, Cnot10, Osbpl10, 4930516B21Rik, Gorasp1, Ttc21a, ENSMUSG00000111639, Gm47043, Gm47069, Gm47140, Gm47159, Clec3b, Xcr1, Gm6787, ENSMUSG00000081898, Otc, ENSMUSG00000084327, ENSMUSG00000118509, Gm14560, ENSMUSG00000080942, Gm37564, ENSMUSG00000081526, Igsf1, ENSMUSG00000086704, ENSMUSG00000058932,
Gm14633, Fgf13, ENSMUSG00000099108, Fmr1, ENSMUSG00000098736, Slc6a8, L1cam, Gm371, Spin4, Pfn5, Taf1, ENSMUSG00000098262, ENSMUSG00000088036, Abcb7, Fgf16, Atrx, Tent5d, Chmp1b2, Dach2, Pabpc5, Nap1l3, Pcdh19, Nox1, Armcx6, Armcx2,
Cldn2, Mid2, Atg4a, Gm15077, Col4a5, Chrdl1, Ribc1, Smc1a, Kantr, ENSMUSG00000077743, ENSMUSG00000089342, Phka2, Rai2, Scml1, ENSMUSG00000088709, Gm15207, ENSMUSG00000087340, Prps2, Msl3, Rp1, Gm2053, Gm17100, ENSMUSG00000102706, ENSMUSG00000098201, Mybl1,
Gm6195, ENSMUSG00000104025, Cops5, A830018L16Rik, ENSMUSG00000099183, Gm38223, Ncoa2, Tram1, Gm37444, Msc, Gm29649, Mir133b, Gm24723, 6720483E21Rik, Gm24171, Gm36949, Mir30a, Mir30c-2, Gm27028, B3gat2, Gm10222, Gm28439, Gm28438, Alyreffm3, Gm9458,
Gm28644, ENSMUSG00000098529, Gm29228, Prim2, 1700001G17Rik, Gm28419, Gm28415, Gm37146, Gm38049, Neurl3, Cnnm3, ENSMUSG00000089906, ENSMUSG00000077939, Fam178b, Gm18828, Tmem131, Cnga3, ENSMUSG00000102231, ENSMUSG00000086064, Lyg1, Gm16152, ENSMUSG00000102984, ENSMUSG00000102985, Il1r2, Gm16894,
Il1rl1, Slc9a4, Gm35801, ENSMUSG00000099576, Uxs1, Tpp2, Tex30, Gulp1, Gm28906, ENSMUSG00000100530, Gm29325, Gm28323, Gm3940, ENSMUSG00000099450, Gm34066, Gm37370, Ankrd44, Gm5147, Mars2, Gm8531, Gm36986, ENSMUSG00000088353, Gm37373, Spats2l, Aox4,
Gm20257, ENSMUSG00000099719, Capstert, Cdk15, Fzd7, Gm37531, Raph1, ENSMUSG00000083355, Gm37039, 9530026F06Rik, Gm36943, ENSMUSG00000077884, ENSMUSG00000102140, ENSMUSG00000090042, Pikfyve, Gm28927, Crygf, Map2, Unc80, Kansl1l, Myl1, Rpl31-ps14, Erbb4, Gm28818, Ankar,
Igfbp2, Gpbar1, Mir26b, Rnf25, Stk36, Wnt6, A630095N17Rik, Resp18, Obsl1, Gm37884, Gm29187, 2310015K22Rik, Gm37262, ENSMUSG00000087008, Irs1, Gm47791, ENSMUSG00000100744, ENSMUSG00000113925, ENSMUSG00000101784, ENSMUSG00000100432, Gm29519, Trip12, Fbxo36, Gm16028, A630001G21Rik,
Armc9, Nucleolin, ENSMUSG00000073627, Dis3l2, Gm37485, Gm37541, Efhd1, Gigyf2, Inpp5d, Mroh2a, 1700067G17Rik, Gm37521, Gm38277, Mlph, Rab17, Rbm44, ENSMUSG00000083064, Scly, Otos, Aqp12, Gm7891, Gm15427, Gm37076, Slco4c1, ENSMUSG00000101348,
Gm37171, B230216N24Rik, 1810006J02Rik, Gm18700, Gm23036, ENSMUSG00000099464, ENSMUSG00000101330, Gm8089, Gm38212, Dsel, Gm28189, LOC139355246, Tfcp2l1, Mir6346, ENSMUSG00000101179, Gm29657, Ptpn4, Tmem37, Gm29345, Gm38283, Htr5b, Gm29192, Tmem163, Rab3gap1, Ubxn4,
Gm37109, Fcamr, Gm29488, Avpr1b, Gm29103, Slc60a1, Mir135b, ENSMUSG00000101549, Klhdc8a, Dstyk, Pik3c2b, Optc, Gm15851, Adora1, Mgat4e, Kdm5b, Syt2, ENSMUSG00000077846, Arl8a, Timm17a, Shisa4, Mroh3, Gm26781, Kif14, ENSMUSG00000104366,
Gm22727, Gm37099, Gm26930, Lhx9, Gm37423, Gm43544, Zbtb41, Uchl5, Ro60, Rgs2, Gm7266, Gm38269, ENSMUSG00000104812, Tsen15, Rgl1, Gm46246, Npl, Ier5, Lhx4, Qsox1, Cep350, ENSMUSG00000102833, Fam20b, ENSMUSG00000046057, ENSMUSG00000101905,
4930562F07Rik, Tnn, Gm37809, Snord78, Gm23212, ENSMUSG00000102817, Gm37638, Gm37767, Mir214, Mettl13, Myocos, Gm22434, Gm24940, Kifap3, Gm26685, Gm20743, Gpr161, Gm16565, ENSMUSG00000088618, Gm26665, Gm7626, Styxl2, Gpa33, Gm37904, ENSMUSG00000088246,
Gm20711, Olfml2b, Cfap126, Ppox, Klhdc9, Cd84, ENSMUSG00000073492, Ncstn, Copa, Gm26077, Aim2, Ifi208, Gm18752, Olfr1566-ps1, Or6k4, Or10x1, ENSMUSG00000104343, Gm38104, ENSMUSG00000093132, ENSMUSG00000101746, Gm16585, Itpkb, Gm18036, ENSMUSG00000085563, ENSMUSG00000102219,
ENSMUSG00000103178, ENSMUSG00000054135, ENSMUSG00000081214, Ccdc121rt1, Dnah14, Lbr, Capn2, Hhipl2, ENSMUSG00000090533, Dusp10, 1700056E22Rik, Gm37223, Mark1, ENSMUSG00000077571, Mir664, Gm52958, Lyplal1, Gm37134, Gm26169, 1700023G09Rik, ENSMUSG00000104394, 9330162B11Rik, Ptpn14, Vash2, Gm37095,
Flvcr1, Gm2272, Hhat, Utp25, Gm37334, Ppp1r14c, Iyd, ENSMUSG00000089392, Gm47755, Ulbp1, Gm48614, Samd5, Gm48280, Gm31904, Gm48326, Gm48697, ENSMUSG00000089023, Gm48798, Gm48845, Gm9535, Txlnb, Reps1, Arfgef3, Gm32926, Gm48546,
Olig3, Map7, ENSMUSG00000111006, ENSMUSG00000037535, ENSMUSG00000090535, ENSMUSG00000044268, ENSMUSG00000112397, ENSMUSG00000094033, Eya4, Taar4, Taar7a, Taar9, Ccn2, Gm8681, ENSMUSG00000088978, ENSMUSG00000111950, Gm22811, ENSMUSG00000110986, Gm8767, ENSMUSG00000110776, Gm47908, Sult3a1, Calhm4, Col10a1, Hdac2,
Gm48198, Gm48486, Gm25613, Fig4, Ak9, Foxo3, Afg1l, Gm26464, Pam16l, Cd24a, Gm47927, ENSMUSG00000077082, Gm47502, D030045P18Rik, ENSMUSG00000088280, Gm47017, Grik2, Gm48269, Gm48484, Gm48786, Fam162b, Gm26741, Msl3l2, ENSMUSG00000112191, Gm24285,
Hsf2, 4930467K11Rik, ENSMUSG00000087994, ENSMUSG00000077090, Cdh23, Unc5b, Tbata, Eif4ebp2, Gm47595, Mir5108, Macroh2a2, Tspan15, Ddx21, Gm47257, ENSMUSG00000112901, Stox1, ENSMUSG00000112267, Gm40685, Cdk1, ENSMUSG00000089835, Gm48025, Rsph14, Ggt1, Gm5134, Zfp280b,
Gm48276, Slc19a1, Adarb1, Gm18119, Krtap10-34, Gm47992, Mir6907, ENSMUSG00000055704, Casp14, Spmap2, C2cd4c, Shc2, Gm47163, Gzmm, Misp, Arid3a, Cirbp, Efna2, Apc2, Adamtsl5, Gm47793, ENSMUSG00000084658, ENSMUSG00000089228, Ap3d1, ENSMUSG00000083808,
Tektip1, Mir6913, Gm48551, Smim44, Tle6, AU041133, Nfyb, Appl2, Gm37908, Platr7, ENSMUSG00000087895, ENSMUSG00000111884, Pwp1, Rtcb, Ascl1, Pah, Gm30073, Gm48307, Parpbp, Gm48108, Spic, Gm47591, Gm31592, Mir1251, Mir7688,
Fgd6, Vezt, Gm49628, Cep83, Cep83os, Gm48882, Gm33782, Atp2b1, Galnt4, Gm48768, ENSMUSG00000112544, Gm20110, ENSMUSG00000112069, ENSMUSG00000112737, ENSMUSG00000091552, Otogl, Syt1, Bbs10, 4933440J02Rik, Gm47864, Glipr1l1, Gm47492, Gm47524, Tspan8, ENSMUSG00000112513,
Ptprb, Kcnmb4os1, D630029K05Rik, ENSMUSG00000088397, Cpsf6, ENSMUSG00000112458, Gm37852, Gm49751, ENSMUSG00000112402, Gm33677, Mir763, ENSMUSG00000088924, Lemd3, Gm10741, Gns, Rxylt1, Gm47582, Tafa2, 4930503E24Rik, Mir378d, Inhbc, Lrp1, Rdh18-ps, Rdh16f2, Rdh7,
ENSMUSG00000112446, Gls2, Mir6915, Smarcc2, Mir8105, Ikzf4, Dnajc14, Or6c205, Or6c33, Tespa1, ENSMUSG00000087111, ENSMUSG00000082658, Eif4enif1, Gm11945, Selenom, Gal3st1, Mtfp1, Sf3a1, Ccdc157, Ascc2, Ewsr1, Rhbdd3, ENSMUSG00000077524, Gm24000, ENSMUSG00000084231,
Nacad, Adcy1, Pkd1l1, Zpbp, ENSMUSG00000086584, Cnrip1, ENSMUSG00000085035, Gm22807, ENSMUSG00000082157, 4932414J04Rik, Tmem17, Gm12052, Gm12053, Gm24917, Commd1b, 1700061J23Rik, ENSMUSG00000087741, Cfap36, Mtif2, Gm12094, Gm8098, Cimip6, ENSMUSG00000083990, Erlec1, Nsg2,
Tlx3, Gm12116, 4930403D09Rik, Gm22022, Ccnjl, Gm12158, ENSMUSG00000081251, Gm23039, Snord96a, Trim7, Gm5431, ENSMUSG00000082116, Or2y17, Or2y1d, Mgat4b, Cby3, Adamts2, ENSMUSG00000085564, Zfp354c, Or1ad1, Gm12201, ENSMUSG00000108218, ENSMUSG00000086395, Gm11188, Mir7671,
ENSMUSG00000093341, Cdc42se2, Gm2a, Fat2, Sparc, Sap30l, Gm12246, Arf1, Or2b11, Or2aa1, Or2w25, Gid4, Atpaf2, Drg2, Flii, ENSMUSG00000081578, ENSMUSG00000082032, Gm26964, Fbxw10, ENSMUSG00000085113, Hs3st3a1, Myh3, Myh1, Myh13, Ccdc42,
Rnf222, Rpl26, Rangrf, Ctc1, ENSMUSG00000072809, Alox12b, ENSMUSG00000084708, Spem3, Gps2, Ybx2, Bcl6b, Mink1, Slc25a11, Rnf167, Gm12319, Eno3, ENSMUSG00000093858, Nup88, Gm48818, Slc13a5, ENSMUSG00000086951, ENSMUSG00000088747, Ube2g1, Camkk1, 4732414G09Rik,
Ncbp3, Or1e1, ENSMUSG00000108605, Or1a1, Or1a1b, Or1a7-ps1, Or1d2, Pafah1b1, Gm24211, Tsr1, Gm28180, 1700016P03Rik, Rtn4rl1, Mir22, Gm16075, Gm12732, ENSMUSG00000077442, Nek8, ENSMUSG00000064540, Snord4a, Nlk, AU040972, Mir365-2, Gm11204, 5730455P16Rik,
Gm11418, Ccl2, Ccl7, Rad51d, Nle1, Unc45b, Heatr6, Usp32, Tbx4, ENSMUSG00000080823, Rnft1, Vmp1, Gdpd1, Gm11479, ENSMUSG00000082507, ENSMUSG00000096205, Supt4a, ENSMUSG00000084796, Lpo, Epx, Or4d2b, Or4d2, Stxbp4, Gm11498, Nme1,
Nme1-nme2, Cacna1g, Epn3, Mycbpap, Chad, Gm11541, ENSMUSG00000085992, Fam117a, Ngfr, Phospho1, Hoxb8, Snx11, Prr15l, Mir7235, ENSMUSG00000085586, ENSMUSG00000093004, Spmap1, Rpl19, Gm20644, Psmd3, Krt222, Gm11940, Krtap9-3, Krtap2-4, Krtap2-20,
Gm14186, Gm14188, ENSMUSG00000082531, Krt17, Klhl11, Acly, Mir6928, Mlx, Tubg2, Vps25, Wnk4, Gm11615, Rundc1, Gm27029, Ptges3l, ENSMUSG00000086347, Tmem106a, ENSMUSG00000064702, ENSMUSG00000065251, Bloodlinc, Ccdc43, ENSMUSG00000084375, Plcd3, Acbd4, Arhgap27os3,
Nsf, Gm11661, ENSMUSG00000080681, ENSMUSG00000083356, Helz, Mir7223, Fam20a, Gm11684, 1700012B07Rik, Abca9, Gm11674, Gm11693, ENSMUSG00000085844, Kif19a, Gpr142, Cd300c, Slc38a12, Otop2, Armc7, Gm25364, Slc25a19, Galr2, Gm11742, Ube2o, Gm11731,
6030468B19Rik, Tmem235, Dnah17, Enpp7, ENSMUSG00000088670, Mir6935, Nploc4, Pde6g, ENSMUSG00000086929, Dcxr, Ccdc57, Gm11792, Gm11791, Gm11866, Zfp750, ENSMUSG00000092168, Rab10, Adcy3, Ncoa1, Fam228a, ENSMUSG00000075833, Pfn4, Fam228b, Klhl29, Ldah,
Gm48075, Gm48076, BC106175, Gm18696, Gm48792, ENSMUSG00000113188, Gm4929, Cimip5, Nol10, ENSMUSG00000114024, Odc1, Gm49331, Gm48667, ENSMUSG00000069755, 3110053B16Rik, Asap2, 9030624G23Rik, Gm9318, Mboat2, Kidins220, ENSMUSG00000113774, Gm47713, ENSMUSG00000089441, Rps7, Rnaseh1,
Gm48080, ENSMUSG00000089583, ENSMUSG00000112890, Bcap29, ENSMUSG00000112779, ENSMUSG00000092931, Gm9368, Gm18025, Gm24429, Gm48237, Agr2, Gm18442, Gm17024, Gm48182, Gm43517, Prkd1, ENSMUSG00000113137, Mettl28, Srp54a, Gm47720, Gm2649, Trappc6b, Gm7745, ENSMUSG00000077218, Dnaaf2,
Gm3086, Dact1, ENSMUSG00000095382, Rtn1, Prkch, Gm47689, Akap5, Plekhg3, Mir5135, Churc1, Max, ENSMUSG00000112003, Gphn, Gm48226, ENSMUSG00000111932, Pigh, Gm17194, Gm47752, ENSMUSG00000112701, Galnt16, ENSMUSG00000097801, ENSMUSG00000044062, 1700052I22Rik, Smoc1, ENSMUSG00000064714,
Gm48242, Pnma1, D030025P21Rik, Gm48709, Prox2, Pgf, ENSMUSG00000113940, ENSMUSG00000113249, ENSMUSG00000075973, ENSMUSG00000106297, Ism2, Eif1ad12, Gm18625, Eif1ad15, Gm37980, ENSMUSG00000080680, ENSMUSG00000084566, ENSMUSG00000106091, Gm18504, ENSMUSG00000059695, Gm47370, ENSMUSG00000113102, Gm47116, Gm47139, Gm47206,
Efcab11, ENSMUSG00000082604, ENSMUSG00000113134, Gm28373, Gm21971, Prima1, ENSMUSG00000090478, Serpina12, Serpina3a, Serpina3j, Clmn, ENSMUSG00000088789, Tcl1b5, Tcl1, 4930465M20Rik, Bcl11b, Ccdc85c, Evl, Mir342, Degs2, Slc25a29, Mir345, Mir673, 3110009F21Rik, Rps19-ps6,
Traf3, Gm48286, Ckb, Gm19195, Atp5mj, Aspg, Akt1, Zbtb42, Clba1, Cdca4, Mir6941, Ighg2b, Ighd2-3, ENSMUSG00000095612, Gm37961, Ighv11-2, Ighv9-2, Ighv7-3, Ighv9-4, ENSMUSG00000076676, Ighv10-1, ENSMUSG00000095442, Ighv1-5, ENSMUSG00000098357, Ighv1-12,
ENSMUSG00000095761, ENSMUSG00000102991, Gm38184, Gm18341, Ighv1-82, Ighv1-84, Sp4, Gm48838, Net1, Gm9973, Akr1c6, ENSMUSG00000080562, Gm8725, Gm48327, Gm48869, Gm47411, ENSMUSG00000097009, Heatr1, Ero1b, Prl2c3, ENSMUSG00000096198, ENSMUSG00000094865, Gm47884, Gm48017, Psma2,
Mrpl32, Pou6f2, Gm18131, Gm18363, Gm47665, Or2w1b, Gm50481, ENSMUSG00000082396, Or2b7, H2ac13, H2bc13, ENSMUSG00000105580, H2ac22, ENSMUSG00000106281, Vmn1r210, Vmn1r217, Btn2a2, H4c6, H4c4, H3c3, Slc17a2, Slc17a1, Gmnn, Acot13, Tdp2,
Aldh5a1, ENSMUSG00000086448, Gm11351, ENSMUSG00000082236, Prl8a9, 2610307P16Rik, Gm22330, Gmds, ENSMUSG00000113965, D930007J09Rik, Gm11382, Serpinb9e, Serpinb9f, Gm8231, Prpf4b, ENSMUSG00000113170, ENSMUSG00000114708, ENSMUSG00000114665, Gm47751, ENSMUSG00000114300, ENSMUSG00000114491, Gm48188, Elovl2, ENSMUSG00000100071, Phactr1,
Tbc1d7, ENSMUSG00000112983, Gm47728, Gm2233, Gm33489, Gm5083, Gm34276, Gm34466, ENSMUSG00000062282, ENSMUSG00000114681, ENSMUSG00000114810, Zfp169, ENSMUSG00000053181, Hrh2, Gm16578, Gm48623, Faf2, Sncb, Uimc1, Zfp346, Slc34a1, Prr7, Idnk, Gm48295, ENSMUSG00000114234,
Slc28a3, Spata31d1d, Gm49354, Gm48194, 4930486L24Rik, Ctla2b, Gm49392, Gm3604, ENSMUSG00000095876, ENSMUSG00000076246, Zfp935, Gm47584, Gm47583, Gm47586, Gm47603, Zfp367, Gm47513, Gm47250, Gm49532, Zfp729b, ENSMUSG00000051805, 4930520P13Rik, D030007L05Rik, 8030423J24Rik, ENSMUSG00000093587,
ENSMUSG00000113274, Lrrc14b, Gm5626, Gm47469, Ell2, ENSMUSG00000114125, Gm23127, Gm48639, Pou5f2, ENSMUSG00000114557, Gm48568, Gm4813, Gm24295, ENSMUSG00000050334, Mir9-2, ENSMUSG00000102969, Hapln1, Tmem167, Xrcc4, Rasgrf2, Spz1, Mtx3, Tent2, Mir5624, Gm32351,
Gm48420, ENSMUSG00000114014, Pde8b, Gm17622, Gm48579, Gm48609, Plp2rt, ENSMUSG00000097932, Gm48070, Gm34388, Ankra2, Utp15, Gm29501, ENSMUSG00000092116, ENSMUSG00000114282, Map1b, Gm26559, Serf1, ENSMUSG00000097022, Marveld2, Cdk7, Gm54655, ENSMUSG00000104214, ENSMUSG00000084733, ENSMUSG00000114730,
Gm25631, Gm48211, ENSMUSG00000114422, Gm24527, ENSMUSG00000077261, AI197445, Gm30747, Gm48534, Actbl2, Gm15288, ENSMUSG00000096842, ENSMUSG00000085204, Gm15326, ENSMUSG00000114536, Mtrex, Dhx29, Gzmk, ENSMUSG00000114715, Gm47479, Gm10734, Isl1, Gm9633, Gm10732, ENSMUSG00000105411, Anxa2r2,
Gm20769, Fhitos, ENSMUSG00000084541, Atxn7, Thoc7, Psmd6, Slc4a7, Gm47743, Gm47763, ENSMUSG00000083606, Nid2, ENSMUSG00000084942, Mss51, Dusp29, A430057M04Rik, Gm37590, Zfp503, C130012C08Rik, Gm10248, Gm17105, ENSMUSG00000114922, ENSMUSG00000104183, Gm7565, ENSMUSG00000114785, Ccdc66,
Dcp1a, Stimate, Mustn1, Nek4, Pbrm1, Gnl3, Stab1, Gm49270, Gm7707, Ercc6, Mapk8, Sftpd, ENSMUSG00000115354, Gm8194, Ear2, Gm17173, Styx, ENSMUSG00000096383, Gm49125, ENSMUSG00000115382, Gm37257, Gm15221, 4933425B07Rik, Gm49319, Gm48917,
Cnih1, Gm48958, Mapk1ip1l, ENSMUSG00000114977, Gm49303, ENSMUSG00000062081, Gm49133, Or4k1, Gm49038, ENSMUSG00000114985, Ear14, Vmn2r-ps110, ENSMUSG00000115827, Ear-ps3, Ndrg2, Or10g3, Or10g1b, Trav1, Or4e2, Trav4-1, Trav6-2, Trav13d-4, Trav11n, ENSMUSG00000096417, Trav6-4,
Trav10, Trav4-3, Trav12-3, Trav12-4, Trdv1, Trav23, Gm43434, Traj47, Traj42, Traj41, Traj17, Traj16, Mmp14, ENSMUSG00000115767, Ajuba, ENSMUSG00000064742, 4931414P19Rik, ENSMUSG00000040840, Ppp1r3e, Slc22a17, Efs, ENSMUSG00000093452, Thtpa, Jph4, Dhrs4,
Carmil3, Fitm1, Gm15932, Mcpt4, Gzmc, Gja3, Zdhhc20, Fgf9, ENSMUSG00000114720, Rcbtb1, Amer2, Kpna3, Trim13, Gm47953, Dleu7, ENSMUSG00000089531, Ints6, Sox7, Prss55, Msra, Gm20111, Gm37183, Hmbox1, Ints9, Zfp395,
Pbk, Clu, Gulo, ENSMUSG00000114697, ENSMUSG00000093744, Gm38409, Nefl, Adamdec1, Ppp3cc, Polr3d, Mir320, Bmp1, Gm49164, Esd, Zc3h13, Erich6b, ENSMUSG00000089405, Gtf2f2, Enox1, Epsti1, Naa16, Gm19311, ENSMUSG00000115479, ENSMUSG00000115052, ENSMUSG00000098772,
Pibf1, Gm49220, ENSMUSG00000053821, ENSMUSG00000088971, Mycbp2, 1700087I21Rik, ENSMUSG00000115548, 9330188P03Rik, 1700128A07Rik, Gm19146, Mir19a, Mir20a, Mir92-1, Mir19b-1, Gm38045, Sox21os1, Gm49033, Gm27198, Gm22379, Dzip1, ENSMUSG00000115835, Gm49031, Gm9395, Ubac2, Zic5,
Gm49260, Gm54621, Gm49074, C7, Card6, Dab2, Rictor, Slc1a3, Ranbp3l, Gm8139, Gm17044, Gm10389, Gm49068, Gm24844, Zfr, Gm49240, ENSMUSG00000095516, Gm17756, Drosha, 6030458C11Rik, Gm49113, Gm49138, ENSMUSG00000115815, Gm49685, ENSMUSG00000095678,
ENSMUSG00000091194, Gm8408, ENSMUSG00000051237, ENSMUSG00000089639, Fbxl7, ENSMUSG00000115138, ENSMUSG00000115568, Gm46506, ENSMUSG00000115641, Ctnnd2, Gm49283, Atpsckmt, ENSMUSG00000088062, Mtdh, Matn2, Mir8097, ENSMUSG00000115537, ENSMUSG00000115834, 4930447A16Rik, Gm15941, ENSMUSG00000115547, Fzd6, ENSMUSG00000097875, ENSMUSG00000115230, Gm49524,
Gm18531, Eif3e, Gm24903, Gm25093, Gm49211, Gm16006, Tbc1d31, ENSMUSG00000115576, ENSMUSG00000084485, Tmem65, ENSMUSG00000061490, Rpl7-ps8, Zfp572, Washc5, ENSMUSG00000098595, ENSMUSG00000101167, ENSMUSG00000115164, Gm17035, 1700012I11Rik, Chrac1, Mir151, ENSMUSG00000099958, Ly6d, Ly6g6g, Cyp11b2,
Gm28113, Gm15945, Rhpn1, Cpsf1, Lrrc24, Apol9b, Foxred2, Cacng2, ENSMUSG00000092375, Cimip4, Gm49481, Sstr3, Cdc42ep1, ENSMUSG00000097085, Gga1, Lgals1, Pick1, Gm49486, Csnk1e, Gm16576, Gm23220, Gm49553, Mchr1, Mir33, Shisa8,
Tnfrsf13c, Septin3, Cyp2d32-ps, ENSMUSG00000098867, Gm20324, Gm49463, Ttll12, Mir1249, Wnt7b, ENSMUSG00000115918, Panx2, Mapk12, Ppp6r2, Tymp, ENSMUSG00000096784, Gm49541, Slc2a13, Gm18685, Zcrb1, Pphln1, Pus7l, Irak4, Twf1, ENSMUSG00000116058, Gm49169,
ENSMUSG00000095638, Slc48a1, Vdr, Zfp641, Rnd1, Fkbp11, Wnt10b, ENSMUSG00000087991, Kcnh3, Fam186b, ENSMUSG00000095635, Fmnl3, Gm49485, Racgap1, Smarcd1, Gm17349, Higd1c, Csrnp2, Bin2, Krt87, Gm49501, Krt1, Gm49434, Gm9918, Pfdn5,
Tarbp2, Hoxc11, Hoxc4, Cmarr, D930007P13Rik, Gm37186, Crebbp, ENSMUSG00000084304, Glis2, 4930562C15Rik, Nubp1, Prm1, ENSMUSG00000115911, Ercc4, ENSMUSG00000098652, ENSMUSG00000116324, Dnm1l, ENSMUSG00000116676, Igll1, Mir130b, Sdf2l1, P2rx6, Lrrc74b, Gm49588, Gp1bb,
Rps2-ps7, Cldn5, Iglv2, Or2m12, Gm16618, Vwa5b2, Gm49748, Alg3, Eef1akmt4, Eef1ece2, Chrd, Thpo, Gm18770, Gm5809, Mir8095, ENSMUSG00000084511, Gm30505, ENSMUSG00000116996, Gm49624, Gm6630, Gm15746, Sst, Gm46545, Xxylt1, Gm49695,
Meltf, ENSMUSG00000116900, Slc12a8, Muc13, Gm15829, E130310I04Rik, ENSMUSG00000095160, ENSMUSG00000096186, ENSMUSG00000095319, Slc15a2, Fstl1, ENSMUSG00000084602, ENSMUSG00000098908, Gm17103, Gm36742, Gm22543, ENSMUSG00000092636, ENSMUSG00000104844, Gm15713, Gm49735, ENSMUSG00000093912, Sidt1, Cd200r2, ENSMUSG00000062284, Gcsam,
Tmprss7, Tagln3, Abhd10, Phldb2, Morc1, Mir5118, ENSMUSG00000116999, Cdc50c, Or5k1b, Or5ac17, Nsun3, ENSMUSG00000093149, ENSMUSG00000116811, Chmp2b, Gm49640, Cadm2, Gm18550, Gm15555, Gm37466, Gm37606, Mir99a, Mirlet7c-1, Gm11146, Gm37311, Gm37709,
Gm2349, Mrpl39, ENSMUSG00000116993, Gm38477, Cldn8, Krtap13-22, Krtap6-6, Cfap298, ENSMUSG00000116607, ENSMUSG00000093256, Gart, Mrps6, Slc5a3, Gm49711, Gm29880, Ripply3, Gm15971, Ets2, Gm15340, Gm49681, Gm49592, Gm4829, Gm49798, Gm8376, Tmem181a,
ENSMUSG00000096780, Dynlt1c, Gm6553, Gm49632, 1700010I14Rik, Gm49809, Prkn, Pacrg, Gm37402, Airn, Gm49959, Mrpl18, Tcp1, Gm49898, Smok2a, ENSMUSG00000093998, ENSMUSG00000116851, Rgmb, Gm7513, Vmn2r92, Gm49954, Zfp947, Zfp946, Gm49955, Gm49956,
Vmn2r130, ENSMUSG00000109027, Paqr4, Flywch1, Gm16275, Prss22, Kctd5, Dnase1l2, Nme3, Percc1, Wdr24, Rhbdl1, Pigq, Prr35, D630044L22Rik, Decr2, Nme4, Crebrf, Cuta, Zbtb9, Gm50253, Gm50254, Bak1, Uqcc2, ENSMUSG00000085846,
Def6, ENSMUSG00000002250, Clps, ENSMUSG00000087693, Pxt1, Gm50244, Gm50245, Gm50248, Tff3, Pde9a, Gm38099, Cryaa, Pglyrp2, Cyp4f39, Cyp4f15, ENSMUSG00000088326, Zfp563, ENSMUSG00000091515, Gm20507, Zbtb22, Rgl2, BC051537, Gm50336, Tap2, H2-Eb2,
Tsbp1, Agpat1, ENSMUSG00000092557, Lta, H2-Q3, H2-Q5, H2-Q6, Psors1c2, ENSMUSG00000086867, 4833427F10Rik, ENSMUSG00000101932, ENSMUSG00000084750, H2-M10.2, Zfp57, Or11a4, Gm49813, Gm49846, Rhag, 9130008F23Rik, Opn5, Enpp5, Enpp4, B230354K17Rik, Spats1, Mrps18a,
Mir693, Cul7, Foxp4, Gm20596, Gm49947, Unc5cl, Gm49901, Plcl2, ENSMUSG00000044645, Gm19585, Zfp119a, Plin4, Tnfaip8l1, Mir7b, Mir6977, Nrtn, Khsrp, Crb3, Tubb4a, Gm46575, Gm17228, ENSMUSG00000093051, Gm18992, ENSMUSG00000092908, Rab31,
Rab12, ENSMUSG00000117053, Dlgap1, Gm49910, Ndc80, Gm22858, Alk, Gm4948, Memo1, Gm31328, Crim1, ENSMUSG00000117648, ENSMUSG00000092979, Gm18649, Cdc42ep3, Gm17315, Gm37555, Gm49985, Gm22215, Gemin6, Arhgef33, Gm10190, Gm29052, Gm24240, Rpl21-ps7,
Kcng3, Gm49979, Six3, ENSMUSG00000098920, Gm28528, Socs5, Gm26005, ENSMUSG00000117486, ENSMUSG00000117361, Gtf2a1l, 4933400B14Rik, ENSMUSG00000081412, ENSMUSG00000105064, ENSMUSG00000084719, Jcad, Gm50065, Gm34804, Rab18, ENSMUSG00000117641, Colec12, ENSMUSG00000058567, Rock1, Gm25116, Gm15956, Hrh4,
Gm50094, Gm29992, Gm50097, Taf4b, ENSMUSG00000071867, Gm50035, Cdh2, Gm22470, 1700001G01Rik, Trappc8, Klhl14, Mir6360, Ino80c, Gm7701, Gm38410, Mir187, Fhod3, ENSMUSG00000054745, Gm16558, Gm49976, Gm26658, ENSMUSG00000091561, ENSMUSG00000117650, ENSMUSG00000097363, ENSMUSG00000100320,
Gm41693, Pura, Hbegf, Sra1, Gm6756, Gm38225, Pcdha4b, Pcdha4, Pcdhb2, Pcdhb4, Pcdhb7, Slc25a2, Pcdhga3, Pcdhgb2, Pcdhgb4, Pcdhgb6, Gnpda1, Gm4949, ENSMUSG00000085289, Gm50397, Gm50395, Gm18371, ENSMUSG00000084959, Spink1, Gm10267,
Myot, Ythdc2, Trim36, ENSMUSG00000103616, ENSMUSG00000118116, Ticam2, ENSMUSG00000094292, Gm50223, 1700044K03Rik, Gm50457, Snx2, Gm50361, Gm37828, Gm37337, ENSMUSG00000088617, Gm18087, Marchf3, ENSMUSG00000086607, ENSMUSG00000089095, Adamts19, Mir6355, Gm38695, Gm50235, ENSMUSG00000118538, Iigp1c,
Myoz3, Arsi, Gm25834, Apcdd1, Napg, Piezo2, Gm50106, Gm50354, Gm50353, ENSMUSG00000118045, Gm50256, Cplx4, ENSMUSG00000117665, Gm24679, B430212C06Rik, Gm4402, Mir6358, Ark2n, ENSMUSG00000056682, Atp5f1a, Gm50209, Gm50414, Gm50292, Gm26012, 2210420H20Rik,
Gm50356, Gm52988, ENSMUSG00000118152, Dipk1c, ENSMUSG00000089760, ENSMUSG00000089744, Gm50389, Dok6, Gm50434, Gm48696, ENSMUSG00000117779, Unc93b1, Cabp2, Coro1b, Pold4, Mir6985, Ssh3, Lrfn4, Top6bl, Ctsf, Gm50388, Brms1, Rin1, Cd248, Gm5242,
Gm50208, Ovol1, ENSMUSG00000117861, ENSMUSG00000098865, Gpha2, Men1, Plcb3, Ppp1r14b, Nudt22, Trpt1, Flrt1, ENSMUSG00000099923, Spindoc, Plaat3, Plaat5, ENSMUSG00000118280, Mir6992, Snora57, 1810009A15Rik, Mir5136, Gm49416, ENSMUSG00000101398, ENSMUSG00000080659, Rab3il1, Tmem138,
Cyb561a3, Ptgdr2, Ms4a15, Ms4a14, Ms4a4c, Ms4a6c, ENSMUSG00000067555, Mir6994, ENSMUSG00000111118, Or5b112, ENSMUSG00000109184, Or9q1, ENSMUSG00000084675, Gnaq, Gm50136, ENSMUSG00000096249, Gm16216, Dmrt3, Gm50378, Gm50379, Gm20616, Gm20407, Rfx3, Gm26942, ENSMUSG00000089993
